Organism: Homo sapiens
Source: miEAA, miRBase Cluster precursor

microRNAs (2):
- hsa-let-7c
- hsa-mir-99a

microRNA set: chr21 16539089 16539911
